Gene set: rho-selective guanine exchange factor akap13 mediates stress fiber formation
Species: Homo sapiens
Database: Harmonizome dataset Biocarta Pathways
Link: http://cgap.nci.nih.gov/Pathways/BioCarta/h_akap13Pathway
Set type: pathway
Association: protein-pathway associations from curated pathways
Measurement: association by literature curation

Genes (11):
LPAR3, LPAR1, AKAP13, PRKAR2B, PRKACG, GNA12, RHOA, LPAR2, PRKACB, PRKAG1, PRKAR2A
